POU3F2 (POU class 3 homeobox 2)
Homo sapiens, ChEA3 tissue library, innate immunity

Content: genes co-expressed with the factor in samples of this tissue

Co-expressed genes (300):
POU3F4, ZIC1, MAP6, SOX11, MN1, VANGL2, SOX9, RUNX1T1, FNBP1L, DACH1, DDAH1, KIAA1549L, TFAP2B, SEMA6A, DCX, MAGI1, PFN2, ZIC3, SLC35F1, SERTAD4, ST8SIA2, POU3F3, DCLK2, CDH2, ADGRB3,
ABI2, AUTS2, RBFOX2, GRIA4, CTNND2, GPM6B, FIBIN, MAP2, CHL1, ROBO1, ADCY1, MAPK10, EBF2, TAGLN3, NMNAT2, LRATD1, NFIA, SCHIP1, PAX3, PTPRD, NOVA1, ROBO2, MEX3A, PAK3, DPP10,
WNT3, ELAVL2, ANK2, NOVA2, CACNA2D1, NREP, RBFOX1, KIF21A, TUBB2B, PPFIA2, GRIA3, ASXL3, SOX1, GRIA1, SEPTIN3, ZIC4, PNMA2, CACHD1, SCN3A, CSRNP3, EN1, LRRC4C, IRX2, NEUROG2, FAM171A1,
STOX2, RFX4, TCAF1, RP3-403A15.5, CPLX2, RAB3C, CNTN2, SIX2, MYEF2, ARHGAP21, FZD3, DZIP1, RCOR2, WNT7A, DIRAS3, NPAS3, LMX1B, CRMP1, AFDN, TMEM178B, GOLGA2P10, KCNQ2, SYT11, KIF5A, RGMB,
CASK, KIAA0408, ADGRL2, KIF3A, GPR161, KLHDC8A, ZNF536, SNAP91, ADGRL3, NAP1L3, TMEFF2, JAM2, EFNB3, NEO1, RAB6B, DPYSL5, DPYSL3, NUDT11, FAT3, CXADR, SOBP, SLAIN1, MYH10, RCN2, MORN4,
SGCB, GNG2, GPM6A, TMEFF1, KIF5C, EFNB2, SNCAIP, FGF11, CASD1, NDRG4, PPP1R9A, NCAN, SOX4, CNTN1, ST8SIA1, KIAA1549, NHLH2, MAGI3, TMEM132C, CLVS2, ARHGEF25, SCN3B, CD24, PGAP1, MYT1L,
DCLK1, MEGF10, ARK2C, TENM3, TRIM2, ZIC2, SYT13, EBF3, ABAT, FEZ1, CADM3, PCDHB2, FIGN, PHF21B, WNK3, FLRT3, PTN, MID1, PIP4K2B, PEG3, SV2A, MBOAT2, MCF2L, NOL4, THSD7A,
ZNF532, UNC5D, PTPRZ1, CRB2, TMEM47, NRG3, CRISPLD1, RND2, ELMOD1, ZNF711, PCDHB10, ADCYAP1R1, DCC, SRGAP3, PRR36, SYT1, ERBB4, TTC3, LRP4, B3GALNT1, PCDH10, PAM, SDK1, ANKRD50, CXXC4,
USP22, DLG2, NSG2, CASTOR3P, TMEM35A, NYAP1, PCDHGB6, NKAIN1, IGDCC4, NBEA, RCN1, PPP2R2B, BSN, ZNF423, MTURN, GPC2, PARD3B, IL17RD, CBX1, HTATSF1, SALL2, RFX3, PNMA8A, KIF3C, TMTC4,
MAP9, TOX3, NLGN3, HMGN1, NLGN4X, UBE2QL1, NOS1AP, NHLH1, AKT3, PGAP4, TENM2, MAP1B, LRRN3, POU4F1, ZNF608, SORBS1, AGAP1, TUB, RP11-382A20.3, EPB41L4B, PIK3R3, ADCYAP1, NFIB, DLG5, COL4A5,
WNK2, JPH4, FHOD3, MMP16, CNN3, PDZRN3, DPYSL4, KIF1A, CLIP3, FSTL5, PLPPR4, WASF3, NUDT3, ID4, AKAP6, LRRTM2, IGSF3, LRRN1, NTM, SCRN1, ZIC5, NR2F2, SMARCA1, NTRK2, PTPRF,
KIF26B, NEUROD6, NCAM2, GLI3, CNTN4, DLG3, NRXN1, PLXNA2, CELSR2, PPP1R3C, NDFIP1, PDE9A, BNIP3, APLP1, SLC17A6, SCD5, GRIA2, TMEM200C, PLCH1, FABP7, CADPS, DBN1, PCDHGB7, PHYHIPL, LRRC7
